# UDP-glucose:hexose-1-phosphate uridylyltransferase activity

Organism: Caenorhabditis elegans
Source: Gene Ontology annotations
Aspect: molecular function
Evidence codes: IBA biological aspect of ancestor; IEA electronic annotation; ISS sequence or structural similarity

Catalysis of the reaction: alpha-D-galactose 1-phosphate + UDP-D-glucose = alpha-D-glucose 1-phosphate + UDP-D-galactose.

Genes annotated directly (1):
- ZK1058.3 (putative galactose-1-phosphate uridylyltransferase): enables, IEA; ISS; IBA

Identifier: GO:0008108
Parent terms: is a uridylyltransferase activity
